Set: Prostate-macrophage
Species: Homo sapiens
Database: Enrichr library Tabula Sapiens
Set type: marker genes of a cell type
Resource: https://tabula-sapiens-portal.ds.czbiohub.org/

Genes (100):
- RPL26 (ribosomal protein L26)
- RPL8 (ribosomal protein L8)
- RPL9 (ribosomal protein L9)
- MT-CYB (mitochondrially encoded cytochrome b)
- B2M (beta-2-microglobulin)
- TMSB4X (thymosin beta 4 X-linked)
- RPL18A (ribosomal protein L18a)
- H3-3B (H3.3 histone B)
- RPS3 (ribosomal protein S3)
- NACA (nascent polypeptide associated complex subunit alpha)
- RPS4X (ribosomal protein S4 X-linked)
- RPS13 (ribosomal protein S13)
- RPS24 (ribosomal protein S24)
- EIF1 (eukaryotic translation initiation factor 1)
- RPS9 (ribosomal protein S9)
- MT-ND3 (mitochondrially encoded NADH dehydrogenase 3)
- RPL37A (ribosomal protein L37a)
- MT-CO2 (mitochondrially encoded cytochrome c oxidase II)
- RPS16 (ribosomal protein S16)
- MT-CO1 (mitochondrially encoded cytochrome c oxidase I)
- FTH1 (ferritin heavy chain 1)
- FAU (FAU ubiquitin like and ribosomal protein S30 fusion)
- SRGN (serglycin)
- RPS11 (ribosomal protein S11)
- RPS20 (ribosomal protein S20)
- RPS15A (ribosomal protein S15a)
- IER3 (immediate early response 3)
- CST3 (cystatin C)
- TPT1 (tumor protein, translationally-controlled 1)
- RGS1 (regulator of G protein signaling 1)
- FOS (Fos proto-oncogene, AP-1 transcription factor subunit)
- RPL27A (ribosomal protein L27a)
- GPX1 (glutathione peroxidase 1)
- RPL32 (ribosomal protein L32)
- RPS6 (ribosomal protein S6)
- EEF1A1 (eukaryotic translation elongation factor 1 alpha 1)
- RPL30 (ribosomal protein L30)
- RPL39 (ribosomal protein L39)
- RPL3 (ribosomal protein L3)
- MT-ND2 (mitochondrially encoded NADH dehydrogenase 2)
- RPL14 (ribosomal protein L14)
- RPL21 (ribosomal protein L21)
- RPS18 (ribosomal protein S18)
- RPL7A (ribosomal protein L7a)
- CCL4 (C-C motif chemokine ligand 4)
- HLA-DRA (major histocompatibility complex, class II, DR alpha)
- TYROBP (transmembrane immune signaling adaptor TYROBP)
- HSP90AA1 (heat shock protein 90 alpha family class A member 1)
- FTL (ferritin light chain)
- RPL29 (ribosomal protein L29)
- RPS7 (ribosomal protein S7)
- RPS27A (ribosomal protein S27a)
- RPL37 (ribosomal protein L37)
- RPS8 (ribosomal protein S8)
- RPLP1 (ribosomal protein lateral stalk subunit P1)
- RPS19 (ribosomal protein S19)
- C1QB (complement C1q B chain)
- RPL19 (ribosomal protein L19)
- PTMA (prothymosin alpha)
- C1QC (complement C1q C chain)
- RPL41 (ribosomal protein L41)
- UBA52 (ubiquitin A-52 residue ribosomal protein fusion product 1)
- JUN (Jun proto-oncogene, AP-1 transcription factor subunit)
- RPS2 (ribosomal protein S2)
- HSPA1A (heat shock protein family A (Hsp70) member 1A)
- CCL3 (C-C motif chemokine ligand 3)
- CD74 (CD74 molecule)
- MT-ND1 (mitochondrially encoded NADH dehydrogenase 1)
- RPS15 (ribosomal protein S15)
- RPL36 (ribosomal protein L36)
- SEMG1 (semenogelin 1)
- RPS3A (ribosomal protein S3A)
- RPL15 (ribosomal protein L15)
- APOE (apolipoprotein E)
- RPL28 (ribosomal protein L28)
- MT-ATP6 (mitochondrially encoded ATP synthase 6)
- RPL35A (ribosomal protein L35a)
- RPL11 (ribosomal protein L11)
- MT-CO3 (mitochondrially encoded cytochrome c oxidase III)
- C1QA (complement C1q A chain)
- RPS21 (ribosomal protein S21)
- MT-ND4 (mitochondrially encoded NADH dehydrogenase 4)
- RPS27 (ribosomal protein S27)
- RPL6 (ribosomal protein L6)
- ITM2B (integral membrane protein 2B)
- RPS29 (ribosomal protein S29)
- RPL34 (ribosomal protein L34)
- CEBPD (CCAAT enhancer binding protein delta)
- RPL5 (ribosomal protein L5)
- HLA-DPA1 (major histocompatibility complex, class II, DP alpha 1)
- RPS23 (ribosomal protein S23)
- RPL13A (ribosomal protein L13a)
- RPS28 (ribosomal protein S28)
- RPL12 (ribosomal protein L12)
- RPLP2 (ribosomal protein lateral stalk subunit P2)
- RPS14 (ribosomal protein S14)
- RPL18 (ribosomal protein L18)
- DNAJB1 (DnaJ heat shock protein family (Hsp40) member B1)
- TMSB10 (thymosin beta 10)
- RACK1 (receptor for activated C kinase 1)
